# KLF3 human tf ARCHS4 coexpression

Organism: Homo sapiens
Source: Enrichr library ARCHS4 TFs Coexp
Set type: genes whose expression correlates most with the named gene across public RNA-seq samples
Resource: http://amp.pharm.mssm.edu/archs4

Genes (299):
ADCY7, ADD3, ADGRE3, ADGRE5, ADIPOR1, AFF1, AGO4, AHNAK, AKAP13, AKNA, ALAS2, ANKRD13A, AOAH, APBB1IP, APOL6, AQP3, AQP9, ARAP1, ARAP2, ARHGAP25, ARHGAP26, ARHGAP27, ARHGAP30, ARHGAP4, ARHGAP45,
ARHGAP9, ARHGEF1, ARRB2, ARRDC2, ATM, ATP11B, ATXN7, BMP2K, BTN3A1, BTN3A3, C11orf21, CASP1, CASP4, CASP8, CAST, CCDC88C, CD302, CDC42SE1, CDKN1B, CFLAR, CFP, CHST15, CLEC12A, CLEC12B, CLEC7A,
CPPED1, CR1, CREBRF, CSF2RB, CTB-133G6.1, CTD-2207O23.3, CTDSP1, CTDSP2, CTSS, CYBB, CYLD, CYTH1, DDX17, DDX60L, DEF6, DENND1C, DENND3, DNAH1, DOCK11, DOCK2, DOCK8, DPYD, EFHD2, EHBP1L1, EMB,
EPB41, EPB42, ERAP1, ERBIN, ERMAP, ETS1, EVI2B, FAM53B, FBXO7, FGD3, FGL2, FGR, FLI1, FMNL1, FOSL2, FOXO4, FPR2, FYB1, GBP2, GCA, GIMAP5, GIMAP8, GMIP, GNA13, GPCPD1,
GPSM3, GRK2, GRK6, GVINP1, GYPA, GYPC, HAL, HCLS1, HECA, HLA-B, HLA-E, HSD17B11, IGF2R, IKZF1, IL10RA, IL16, IL17RA, IL6R, IL7R, IQGAP1, IRAK3, IRF2, ITGA4, ITM2B, ITSN2,
JAK1, JAML, KAT2B, KAT6A, KCNE3, KCNQ1, KDM2A, KHNYN, KLF13, KLF2, KLF5, LCP1, LCP2, LILRA1, LNPEP, LPIN2, LRCH4, LRP10, LRRC25, LRRFIP1, LRRK2, LYN, LYST, MAP3K1, MAP3K2,
MAP3K3, MAPK14, MARCHF8, MARF1, MAX, MBNL1, MBNL3, MBOAT1, MCL1, MCTP2, MEGF9, MGAM, MIMS2, MKRN1, MLLT6, MNDA, MPEG1, MXD1, MYD88, MYO15B, MYO1F, NADK, NATD1, NBEAL2, NCF2,
NCOA4, NFKBIZ, NHSL2, NIBAN1, NLRC4, NLRC5, NLRP1, NOD2, OSBP2, P2RY13, PARP14, PARP4, PARP8, PBX2, PCGF5, PCNX1, PECAM1, PICALM, PIK3CD, PIK3CG, PIK3IP1, PIM1, PLBD1, PLCB2, PLXNC1,
POF1B, PREX1, PRKCH, PTPN18, PTPRC, PTPRJ, R3HDM4, RAB11FIP1, RAP1A, RASA3, RASGRP2, RASSF2, RASSF3, RASSF5, RBL2, RBM38, RESF1, RICTOR, RIOK3, RIPOR2, RNF149, RNF166, RNPEPL1, RORA, RP11-1094M14.8,
RP11-686D22.10, RPS6KA3, SAMD9, SAMHD1, SELL, SEMA4D, SETD1B, SETX, SH3BP2, SIRPB2, SLC12A6, SLC25A37, SLC46A2, SLFN5, SMAP2, SMCHD1, SNRK, SORL1, SOS2, SP1, SP100, SP3, SPG11, SPOPL, SSH2,
STARD5, STAT5B, STAT6, STK10, STK38, STK4, STX11, SUN2, TBC1D10C, TC2N, TCP11L2, TEP1, TGFB1, TGFBR2, TGOLN2, THEMIS2, TLN1, TLR1, TLR4, TLR6, TLR8, TMC6, TMC8, TMEM154, TMEM63A,
TMEM71, TNFRSF10C, TRAK2, TRANK1, TRAPPC10, TREM1, TRIM10, TRIM58, TSPO2, TUT7, TXNIP, USP15, UTRN, VNN2, VSIR, WAS, WDR26, WIPF1, XK, XPO6, ZBTB7B, ZDHHC18, ZNF276, ZZEF1
